# HLF

Organism: Homo sapiens
Source: Harmonizome dataset CCLE Cell Line Gene CNV Profiles
Set type: cell line
Association: gene-cell line associations by copy number variation of gene across cell lines
Measurement: copy number variation by microarray

hepatic leukemia factor. This gene encodes a member of the proline and acidic-rich (PAR) protein family, a subset of the bZIP transcription factors. The encoded protein forms homodimers or heterodimers with other PAR family members and binds sequence-specific promoter elements to activate transcription. Chromosomal translocations fusing portions of this gene with the E2A gene cause a subset of childhood B-lineage acute lymphoid leukemias. Alternatively spliced transcript variants have been described, but their biological validity has not been determined. [provided by RefSeq, Jul 2008] (NCBI Entrez Gene Database, 3131)

High copy number (620):
RSU1, PTPN21, RNF150, NOAZFP, LOC344967, CHRNA9, RHOH, MIR4802, NSUN7, APBB2, RBM47, N4BP2, ADORA3, FRMPD2B, MRPL19, LEPR, B3GNT7, ARMC9, MIR4777, MIR1471, NPPC, COPS7B, PDE6D, PTMA, TVP23C-CDRT4,
TVP23C, CDRT4, LINC00869, H2BC18, NOX5, HTR2B, PSMD1, LINC00471, C2orf72, NUCLEOLIN, NMUR1, SNORA75, SNORD82, SNORD20, TEX44, TEKT3, MIR548D2, MIR548AA2, MAP9, NPY2R, HMGB2, HAND2-AS1, HAND2, SAP30, SCRG1,
MIR4276, HPGD, TDO2, ASIC5, GUCY1B1, PMP22, ADAM29, FAT1, FGB, FGA, FGG, CEP44, ECEL1, FBXO8, ALPI, LRAT, RBM46, DCHS2, GALNT7, RAB3C, LINC00290, CHRND, CHRNG, PRSS56, BCL11A,
TLR3, UFSP2, CFAP96, LRP2BP, CCDC110, ANKRD37, PDLIM3, POU4F2, ANXA2P1, MND1, CTNNB1, GLRA3, SFRP2, RNF175, TLR2, PLRG1, FHDC1, LOC339975, TRIM2, LOC100506122, TMEM131L, TLL1, PCDH18, SPOCK3, SLED1,
ACSL1, MIR3945, LOC731424, STOX2, NEK1, LSM6, LINC01095, SLC10A7, ZNF827, AADAT, TBC1D9, GATB, ARFIP1, PRSS48, MMAA, C4orf51, TIGD4, TMEM154, MIR3140, TTC29, MIR548T, SPCS3, SPATA4, FHIP1A, LOC728175,
HSP90AA6P, C2CD2, MGC45800, GUCY1A1, MAB21L2, LGALS9B, GASK1B, LINC01093, HELT, FLJ38576, PALLD, FNIP2, CASP3, FAM218A, TRIM61, CLCN3, HPF1, TMEM192, TRIM60, CENPU, SMIM31, MTNR1A, MIR578, MSMO1, GK3,
SPMIP2, TRIML2, UCP1, ZFP42, TRIML1, ABCE1, MFAP3L, ANAPC10, LOC100506085, MIR3688-1, MIR3688-2, SORBS2, EDNRA, RAPGEF2, ELMOD2, MEIS3P1, TRAPPC11, RWDD4, CLDN24, CLDN22, LOC389247, ING2, CDKN2AIP, RNU6-34P, RNU6-33P,
F11, MIR4453, MIR4453HG, AGA, ASB5, CTSO, SNORD73A, SH3D19, WDR17, WWC2-AS2, CIBAR1P2, NEIL3, EFHD1, LOC340017, TMEM184C, KLKB1, CYP4V2, TMEM144, SH3RF1, CBR4, MIR1305, SCOC, CLGN, SCOC-AS1, SLC7A11,
CFAP97, ETFDH, C4orf46, SLC25A4, LINC00499, OTUD4, CDRT15L2, SMAD1, PPID, ANXA10, APELA, F11-AS1, IRF2, FBXW10B, DDX60L, FLJ36000, NOCT, SNX25, MIR4799, TENM3, TKTL2, NPY5R, NPY1R, TMA16, IL15,
ALPG, ENPP6, RPS3A, VEGFC, DCTD, MIR1288, MGST2, SETD7, RAB33B, SLC2A9, LINC00616, UBB, CENPV, KCNJ13, MGARP, NDUFC1, ANP32CP, TAPT1-AS1, DDX60, ZBED11, TAPT1, NRXN1, DIS3L2, TBC1D26, FGFBP1,
FGFBP2, TRIM16, FBXW7, TTC19, DCLK2, ZSWIM7, ADORA2B, GRIA2, CDRT15P2, KLHL2, FBXL5, IZUMO4, AP3D1, ECEL1P2, PRMT9, PIGL, MOB3A, NAA15, CCDC144CP, C1QTNF7, NAF1, RXFP1, BST1, SNORD49A, SNORD65,
TRPV2, SNORD49B, CD38, GIGYF2, TMEM11, NATD1, ZNF287, CPE, WWC2, ELF2, CLRN2, QDPR, ZNF286A, ZNF518B, GLRB, ARHGAP10, NCOR1, SMCR5, FAM149A, LINC01085, SLC7A11-AS1, DCAF16, NCAPG, MKNK2, USP22,
USP38, MED28, FAM184B, CCDC144NL, FBXL7, MIR33B, SREBF1, HHIP-AS1, CC2D2A, HHIP, CASTOR1, TBC1D10A, DHRS7B, SNHG29, LRRC75A, FRG1, KRT16P3, HSP90AB2P, MIR3138, GPM6A, CPEB2, CPEB2-DT, CLNK, KCNJ12, KCNJ18,
MIR4798, MIR572, HS3ST1, HSP90AA4P, OSM, LCORL, LIF, FAM27E5, HORMAD2, SPECC1, GUSBP5, AKAP10, MIEF2, SHMT1, SMCR8, TOM1L2, MAP2K3, SF3A1, GRPEL1, FLJ36777, LOC100129931, CFAP184, TADA2B, MIR4454, PDS5A,
TBC1D14, HTRA3, NKX3-2, LINC01096, LINC01097, MIR5091, LDB2, SMARCA5, SACK1G, MARCHF1, PEMT, ZNF624, PROM1, WDR1, FLII, ALKBH5, LLGL1, ATPAF2, MYO15A, DRG2, GID4, AFAP1-AS1, AFAP1, DTHD1, PSAPL1,
ALDH3A1, SH3TC1, KRT17P5, MIR548I2, FREM3, SMIM14, UGDH-AS1, LOC401127, UGDH, TOP3A, FBXW10, TVP23B, PTTG2, GPR78, DUX4L4, DRD5, ACOX3, TRMT44, FOXO3B, PRPSAP2, MIR378D1, RAB28, HMX1, LOC650293, INPP4B,
DRC3, LOC285484, WFS1, JAKMIP1, PLD6, COPS3, LIAS, RPL9, ARAP2, SLC5A10, LINC01587, EVC2, SLC47A2, ALDH3A2, ULK2, TMEM156, MIR574, KLHL5, FAM114A1, PDGFC, MSX1, CYTL1, PGCKA1, EVPLL, ABLIM2,
FLCN, NSG1, S100P, MRFAP1L1, BLOC1S4, EVC, STX18, ZBTB49, TMEM128, LYAR, RAI1, PGM2, RELL1, MRFAP1, MAN2B2, LOC93622, TBC1D1, CPZ, BOD1L1, DHX15, RASD1, STX18-AS1, NT5M, MED9, MAML3,
MPRIP, TRIM16L, WDR19, TNFRSF13B, KLB, RFC1, ZNF286B, FRG2, UBE2K, LGI2, SEPSECS, SEPSECS-DT, CCDC149, MIR4274, GYPE, KLF3-AS1, KLF3, TBC1D28, TLR1, TLR6, TLR10, PHOX2B, MIR573, LOC100505912, MIR4275,
OTOP1, PPARGC1A, CRMP1, EPN2-IT1, EPN2-AS1, SLC47A1, SMIM20, TBC1D19, STIM2, LAP3, SOD3, PPP2R2C, PI4K2B, SLIT2-IT1, MIR4801, NWD2, KIAA0232, KCNIP4-IT1, LINC02693, FAM106A, USP17L30, USP17L6P, USP17L19, USP17L29, USP17L24,
USP17L28, USP17L22, USP17L20, USP17L18, USP17L10, USP17L12, USP17L13, USP17L25, USP17L17, USP17L15, USP17L21, USP17L5, USP17L27, USP17L26, USP17L9P, USP17L11, GBA3, ADGRA3, RNF112, B9D1, MIR1180, MAPK7, MFAP4, GYPB, CCKAR,
RBPJ, SEL1L3, ANAPC4, SHISA3, EEF1DP3, EPN2, PACRGL, GALNTL6, MIR218-1, ALPP, LIMCH1, CCDC144BP, ZCCHC4, SLC34A2, BEND4, DCAF4L1, SLC30A9, DANCR, MIR4449, SNORA26, ERVMER34-1, TMEM33, GRAP, FSTL5, UCHL1,
CFAP99, SGCB, LRRC66, LINC01618, RASL11B, SORCS2, RNF4, LRPAP1, PRIMPOL, SLC75A1, ADD1, NOP14, NOP14-AS1, HTT-AS, LOC100133461, GRK4, ATP8A1, HAUS3, MXD4, MIR4800, ZFYVE28, LINC00662, SPATA18, DCUN1D4, HGFAC,
LINC00955, TNIP2, ADRA2C, PPAT, PAICS, ARL9, SRP72, USP46, LGALS9C, LINC01060, USP32P2, TMED11P, RNF212, GYPA, AASDH, SH3BP2, DEFB131A, FAM193A, CTBP1-DT, LOC100130872, CTBP1, MSANTD1, SPMAP2L, GAB1, HTT,
DOK7, SPON2, TMEM175, GAK, IDUA, DGKQ, PCDH7, UVSSA, CRIPAK, STK32B, FAM86EP, REST, KCNG2, SLC66A2, HSBP1L1, TXNL4A, ATP5ME, FGFRL1, SLC26A1, PIGG

Low copy number (95):
- MESP2 (mesoderm posterior bHLH transcription factor 2)
- ARHGAP5 (Rho GTPase activating protein 5)
- ANPEP (alanyl aminopeptidase, membrane)
- NTNG1 (netrin G1)
- RCBTB2 (RCC1 and BTB domain containing protein 2)
- POLR2J3 (RNA polymerase II subunit J3)
- PPM1D (protein phosphatase, Mg2+/Mn2+ dependent 1D)
- UPK3BL1 (uroplakin 3B like 1)
- POLR2J2 (RNA polymerase II subunit J2)
- RASA4 (RAS p21 protein activator 4)
- SPDYE2 (speedy/RINGO cell cycle regulator family member E2)
- SPDYE2B (speedy/RINGO cell cycle regulator family member E2B)
- OPN1MW2 (opsin 1, medium wave sensitive 2)
- TEX28 (testis expressed 28)
- OPN1MW (opsin 1, medium wave sensitive)
- BRD3 (bromodomain containing 3)
- SEC11C (SEC11 homolog C, signal peptidase complex subunit)
- LPAR6 (lysophosphatidic acid receptor 6)
- WASHC2C (WASH complex subunit 2C)
- AGAP4 (ArfGAP with GTPase domain, ankyrin repeat and PH domain 4)
- SRP19 (signal recognition particle 19)
- RFPL4A (ret finger protein like 4A)
- MIR1233-1 (microRNA 1233-1)
- MIR1233-2 (microRNA 1233-2)
- REEP5 (receptor accessory protein 5)
- FXN (frataxin)
- SLC38A10 (solute carrier family 38 member 10)
- LINC00930 (long independently transcribed non-coding RNA 930)
- MAP3K5 (mitogen-activated protein kinase kinase kinase 5)
- FGFR2 (fibroblast growth factor receptor 2)
- TUBA3E (tubulin alpha 3e)
- TNFRSF19 (TNF receptor superfamily member 19)
- APOBEC3A (apolipoprotein B mRNA editing enzyme catalytic subunit 3A)
- ANKRD36B (ankyrin repeat domain 36B)
- LOC729737 (uncharacterized LOC729737)
- JMJD1C (jumonji domain containing 1C)
- ADGRL3 (adhesion G protein-coupled receptor L3)
- AKR1C6P (aldo-keto reductase family 1 member C6, pseudogene)
- VIRMA (vir like m6A methyltransferase associated)
- LMTK2 (lemur tail kinase 2)
- FFAR3 (free fatty acid receptor 3)
- ABCA4 (ATP binding cassette subfamily A member 4)
- ADAMTSL3 (ADAMTS like 3)
- LOC150776
- TMEM132B (transmembrane protein 132B)
- RB1 (RB transcriptional corepressor 1)
- SPANXA2-OT1 (SPANXA2 overlapping transcript 1)
- CHST11 (carbohydrate sulfotransferase 11)
- BCAS3 (BCAS3 microtubule associated cell migration factor)
- CCDC74B (coiled-coil domain containing 74B)
- MED15P9 (mediator complex subunit 15 pseudogene 9)
- ULK4 (unc-51 like kinase 4)
- APOBEC3B (apolipoprotein B mRNA editing enzyme catalytic subunit 3B)
- MYC (MYC proto-oncogene, bHLH transcription factor)
- SMPD4 (sphingomyelin phosphodiesterase 4)
- HLA-DQB1 (major histocompatibility complex, class II, DQ beta 1)
- APOBEC3A_B (APOBEC3A and APOBEC3B deletion hybrid)
- PRKCI (protein kinase C iota)
- LRRC34 (leucine rich repeat containing 34)
- LOC100128164
- SEC62 (SEC62 preprotein translocation factor)
- SAMD7 (sterile alpha motif domain containing 7)
- ACTRT3 (actin related protein T3)
- MYNN (myoneurin)
- GPR160 (G protein-coupled receptor 160)
- LRRC31 (leucine rich repeat containing 31)
- TERC (telomerase RNA component)
- NEGR1 (neuronal growth regulator 1)
- CLDN11 (claudin 11)
- POTEF (POTE ankyrin domain family member F)
- PHC3 (polyhomeotic homolog 3)
- SKIL (SKI like proto-oncogene)
- LRRIQ4 (leucine rich repeats and IQ motif containing 4)
- MIR1207 (microRNA 1207)
- POU5F1B (POU class 5 homeobox 1B)
- SLC7A14 (solute carrier family 7 member 14)
- MIR1204 (microRNA 1204)
- CASC8 (cancer susceptibility 8)
- MIR4663 (microRNA 4663)
- SACK1A-AS1 (SACK1A antisense RNA 1)
- SACK1A (scaffolding CK1 anchoring protein A)
- TBC1D31 (TBC1 domain family member 31)
- FBXO32 (F-box protein 32)
- C8orf76 (chromosome 8 open reading frame 76)
- ZHX1 (zinc fingers and homeoboxes 1)
- ZHX1-C8orf76 (ZHX1-C8orf76 readthrough)
- MIR1206 (microRNA 1206)
- MIR1208 (microRNA 1208)
- MIR1205 (microRNA 1205)
- NTAQ1 (N-terminal glutamine amidase 1)
- LRATD2 (LRAT domain containing 2)
- DERL1 (derlin 1)
- MIR569 (microRNA 569)
- SLC2A2 (solute carrier family 2 member 2)
- PCAT1 (prostate cancer associated transcript 1)
